Organism: Mus musculus
Source: Gene Ontology annotations
Aspect: biological process
Evidence codes: IEA electronic annotation; IMP mutant phenotype; ISO sequence orthology; ISS sequence or structural similarity

Genes annotated directly (7):
- Kcne1 (potassium voltage-gated channel, Isk-related subfamily, member 1): involved in, ISO
- Itgb1bp1 (integrin beta 1 binding protein 1): involved in, ISS; IEA; ISO
- Usp17le (ubiquitin specific peptidase 17-like E): involved in, ISS
- Dmtn (dematin actin binding protein): involved in, IMP PMID:18505823
- Gdi1 (GDP dissociation inhibitor 1): involved in, ISS; IEA; ISO
- Inpp5k (inositol polyphosphate 5-phosphatase K): involved in, ISS; IEA; ISO
- Ogt (O-linked N-acetylglucosamine (GlcNAc) transferase (UDP-N-acetylglucosamine:polypeptide-N-acetylglucosaminyl transferase)): involved in, ISO

GO term: negative regulation of protein targeting to membrane
Any process that decreases the frequency, rate or extent of the process of directing proteins towards a membrane, usually using signals contained within the protein.
Identifier: GO:0090315
Parent terms: is a negative regulation of cellular process; is a regulation of protein targeting to membrane; is a negative regulation of establishment of protein localization
Regulates: negatively regulates protein targeting to membrane
